# Glycogen storage disease type 12

Organism: Homo sapiens
Source: Enrichr library Rare Diseases AutoRIF ARCHS4 Predictions
Set type: genes associated with a disease
Resource: https://amp.pharm.mssm.edu/geneshot/

Genes (200):
ACADVL ACSM5 ACTA1 ADH6 ADSS1 AGL AGT AGXT ALB ALDH4A1 ALPK3 AMBP AMPD1 ANG ANGPTL3 ANKRD23 ANO6 APOA5 APOBEC2 APOC1 APOC4-APOC2 APOH ARG1 ARHGEF10L ASB10
ASB2 ASGR2 ATP2A1 ATP2A2 C10orf71 C2 C3 C4A C6 C8A C8B CA3 CACNA1S CACNG1 CASQ1 CKM CLIC5 CLUH CMYA5 COQ8A CORO6 COX6A2 CPB2 CRAT CYP2C9
DCAF6 DHRS7C DPYS DUSP13B EHBP1L1 ENO3 EPHX1 ESRRA F11 F2 F7 F9 FBP2 FGA FGB FGL1 FHL1 FHL3 FITM1 FLII FTCD FXYD1 FYCO1 GAMT GJB1
GPT H6PD HGD HJV HPN HPR HPX ILRUN ITIH1 ITIH3 ITIH4 JPH2 KIF13A KIF1C KLHL38 KLHL40 KLHL41 KNG1 LDHD LMOD2 LRRC14B LRRC20 LRRC39 MAOB MAT1A
MB MBL2 MFN2 MST1 MYADML2 MYBPC1 MYBPC2 MYF6 MYH1 MYH2 MYL1 MYLK2 MYO18A MYOM1 MYOM3 MYOT MYOZ1 MYPN NEB NFE2L1 NOP9 NRAP NT5C1A NUCB1 OBSCN
OGDH OPTN ORM1 ORM2 PACSIN3 PAH PC PCK2 PDLIM3 PEBP4 PERM1 PFKFB1 PGAM2 PGM1 PLG PLPP7 POR PPDPFL PPP1R3A PPP1R3C PRKACA PRKAG3 PROB1 PROC PRODH2
PYGM RP11-766F14.2 RP5-966M1.6 RPL3L RPL7P3 RXRA RYR1 SCN4A SEC16B SERPINA1 SERPINA4 SERPIND1 SERPINF2 SGCA SGCG SHISA4 SLC22A1 SLC38A3 SLN SMCO1 SMTNL1 SMTNL2 SNTB1 STAC3 STBD1
STYXL2 SVIL SYNPO SYPL2 TCAP TCEA3 TF TMBIM1 TMEM38A TMEM52 TMOD4 TNNC1 TNNC2 TNNI2 TNNT1 TNNT3 TRDN TRIM54 TXLNB UCP3 UGT2B10 UGT2B7 USP13 VTN XIRP2
